Transcription factor: ZNF775 (zinc finger protein 775)
Species: Homo sapiens
Database: ChEA3 tissue library, pancreas
Content: genes co-expressed with the factor in samples of this tissue

Co-expressed genes (300):
SSBP4, TMUB1, ZNF446, RAB11B, PTOV1, ZNF513, ZNF444, MIR1199, REPIN1, SHC2, YJU2B, RAB11FIP3, STK11, DPP7, ADAT3, RNF126, TP53I13, SDR39U1, SPSB3, JUNB, CLDN3, ZNF358, RFNG, ATG4D, ARSA,
PHF1, AKAP8L, LRSAM1, TPGS1, SELENOO, NELFA, AKAP17A, CC2D1A, TMEM175, TLE2, ZBTB17, EGFL7, FRS3, FBRSL1, MXD4, INPP5E, DIPK1B, CASZ1, SPPL2B, WHRN, QTRT1, ZNF579, ZFTRAF1, SCRN2, NPDC1,
TESK1, CHKB, ZNF316, SLC66A1, CCS, ULK1, PPP1R35, RFX1, CTU1, ZNF580, CDC34, FOXP4, GRAMD1A, NRTN, AHDC1, MCRIP1, MBD3, MNX1, ZGPAT, ZNF692, TLE5, DUS1L, USP20, PI4KAP2, SLC25A29,
TSEN54, CSNK1G2, PAXX, CDK9, NR2F6, ZNF205, FASTK, BCL3, PICK1, REXO1, PIM3, MED16, ACAP3, CXXC1, CIAO3, AGAP3, OTUD5, PABPN1, TRPT1, CRTC1, PIGQ, SLC39A13, FAM3A, SIGIRR, ALKBH6,
KMT2B, SHARPIN, RAB40C, EVA1B, B3GAT3, EBF4, HES4, DENND4B, ZDHHC1, MAP2K7, MEIS3, LZTS2, SGSM2, ZNF837, ABHD17A, PGAP6, GNA11, SF3A2, FBRS, KLHL17, IL17RC, TAFAZZIN, ARHGAP33, LRP5L, MZF1,
RTL8C, SPRN, MIB2, GRIN3B, CFAP410, ACADVL, VEGFB, AGPAT2, TRMU, ZSCAN18, ADAMTS13, FAM89B, AJM1, SLC26A11, DOT1L, CAMTA2, SDF4, NAA60, GET4, SLC66A2, BICRA, YPEL3, NUBP2, FLYWCH1, FHIP2B,
POLRMT, RP5-1187M17.10, RGL3, SGSM3, GTPBP6, WASH3P, METRN, PKD1, GGA1, POLM, C8orf82, LEMD2, AGAP6, NPEPL1, FIZ1, KCTD13, ATN1, GPSM1, RTKN, INTS11, LLGL2, CRIP2, FAAP100, PIDD1, SAFB2,
STARD10, NSUN5P2, DOHH, HACL2, CTBP1, TRABD, VPS28, PRR14, TMEM259, IGSF8, RABEP2, PCBP4, CST3, CROCC, PLEKHM2, ZC3H3, DOCK6, VWA1, CAMSAP3, PRKRIP1, GOLGA8A, RP11-274B21.3, HGS, KMT5C, IL11RA,
CCDC24, CLASRP, IER5L, MLXIPL, DVL3, ZNF653, RGS11, RHOT2, TSNARE1, SH2B1, MNT, UBALD1, TAF6L, PCSK1N, CABIN1, ARHGEF10L, MAZ, IDUA, DGKQ, MAU2, PTGES2, UCKL1, HEXD, ZNF768, MST1P2,
CYP2D7, NEIL1, PPP6R2, HPN, APBA3, TSPOAP1, SRRM3, RGL2, PCSK4, MED25, ECHDC2, IER2, FAM193B, MAN2C1, ROGDI, STK25, RHBDD3, SMARCD3, ZBTB48, GALT, SHFL, COQ8B, APBB3, TRADD, SNRNP70,
PIAS4, LARGE2, SIRT7, TMEM74B, CDRT4, NT5C, RBM10, NEURL4, SGSH, TBC1D17, TMEM222, PPP1R12C, WASHC1, LMF1, CDIPT, BTBD2, MLLT1, HNF1A, LRRC14, TBKBP1, CYP2D6, MARCHF9, RUSC1, WASH7P, DCAF15,
RAB26, MUM1, MIIP, DDX51, AC093838.4, KIAA2013, CYP27A1, E4F1, FBXW5, PACS2, HIP1R, DUSP8, ASPSCR1, NOL3, ZNF517, USP21, SFSWAP, MAP3K11, PLA2G6, SAMD1, ZACN, FO538757.1, TRMT2A, NARF, FZR1
